Organism: Homo sapiens
Source: Rat Genome Database disease ontology annotations
Evidence codes: IAGP association of genotype and phenotype

Genes annotated directly (1):
- POLR1A (RNA polymerase I subunit A): IAGP from OMIM; IAGP from ClinVar PMID:25741868

Disease: Hypomyelinating Leukodystrophy 27
This disease is an autosomal recessive neurologic disorder characterized by global developmental delay with impaired motor and intellectual development apparent from infancy. Caused by homozygous mutation in the POLR1A gene on chromosome 2p11.
Identifier: DOID:9008918
Synonyms: HLD27
Parent terms: is a hypomyelinating leukodystrophy
